# positive regulation of immune response

Organism: Xenopus laevis
Source: Gene Ontology annotations
Aspect: biological process
Evidence codes: IEA electronic annotation

Any process that activates or increases the frequency, rate or extent of the immune response, the immunological reaction of an organism to an immunogenic stimulus.

Genes annotated directly: acts upstream of or within, IEA (5):
- ifnl1.S (type III intron-containing interferon 1 S homeolog)
- ifnl2.L (type III intron-containing interferon 2 L homeolog)
- ifnl4.L (type III intron-containing interferon 4 L homeolog)
- ifnl5.L (type III intron-containing interferon 5 L homeolog)
- ifnl9.L (type III intron-containing interferon 9 L homeolog)

Further genes annotated to more specific terms (46):
abl1.S acod1.L acod1lb.L brcc3.L brd4.L brd4.S c1s.L c2.L c3.L c8g.S cfb.L cfb.S colec11.L fcn1.L fcn1.S hmces.L ikbke.L ikbke.S klhl6.L klhl6.S kmt5b.L kmt5b.S kmt5c.L lats2.L lats2.S
mapk8.L masp1.S masp2.S MGC130869.L myd88.L myd88.S ripk2.L ripk2.S slc15a4.L tbk1.L tifa.S tlr1.L tlr2.S tlr5.L tlr6.L tlr7.L tp53bp1.L traf3.L traf3.S unc93b1.L xiap.L

Identifier: GO:0050778
Synonyms: up regulation of immune response; up-regulation of immune response; upregulation of immune response
Parent terms: is a positive regulation of immune system process; is a positive regulation of response to stimulus; is a regulation of immune response
Regulates: positively regulates immune response
Child terms with annotated genes: activation of immune response (31); positive regulation of adaptive immune response (7); positive regulation of humoral immune response (2); positive regulation of innate immune response (22); positive regulation of T-helper cell differentiation (2)
